DECR2
Homo sapiens, miEAA, NPInter mature

microRNAs (4):
- hsa-miR-582-3p
- hsa-miR-330-3p
- hsa-miR-144-3p
- hsa-miR-326
